GO term: presynapse
Species: Xenopus tropicalis
Database: Gene Ontology annotations
Description: The part of a synapse that is part of the presynaptic cell.
Identifier: GO:0098793
Synonyms: presynaptic terminal
Parent terms: is a cellular anatomical structure; part of synapse
Child terms with annotated genes: synaptic vesicle (109); presynaptic membrane (54); terminal bouton (26); axon terminus (39); presynaptic active zone (29); presynaptic endosome (2); presynaptic endocytic zone (3); presynaptic cytoskeleton (2)
Aspect: cellular component
Evidence codes: IBA biological aspect of ancestor; IEA electronic annotation; ISS sequence or structural similarity

Genes annotated directly (3):
- fmr1 (fragile X messenger ribonucleoprotein 1): located in, ISS
- septin8 (septin 8): located in, IEA; ISS
- slc32a1 (solute carrier family 32 member 1): located in, ISS; IEA

Genes annotated directly: located in, IEA (22):
- arhgap44 (Rho GTPase activating protein 44)
- cnr1 (cannabinoid receptor 1 (brain))
- cplx1 (complexin 1)
- cplx2 (complexin 2)
- cyp46a1 (cytochrome P450 family 46 subfamily A member 1, gene 1)
- cyp46a1.2 (cytochrome P450 family 46 subfamily A member 1, gene 2)
- cyp46a1.3 (cytochrome P450 family 46 subfamily A member 1, gene 3)
- cyp46a1.4 (cytochrome P450 family 46 subfamily A member 1 gene 4)
- cyp46a1.6 (cytochrome P450 family 46 subfamily A member 1 gene 6)
- dnm1 (dynamin 1)
- erc1 (ELKS/RAB6-interacting/CAST family member 1)
- grk3 (G protein-coupled receptor kinase 3)
- htr2a (5-hydroxytryptamine (serotonin) receptor 2A, G protein-coupled)
- ophn1 (oligophrenin 1)
- prss12 (serine protease 12)
- scrib (scribbled planar cell polarity protein)
- slc5a7 (solute carrier family 5 (sodium/choline cotransporter), member 7)
- sv2a (synaptic vesicle glycoprotein 2A)
- syn1 (synapsin I)
- tbc1d24 (TBC1 domain family member 24)
- unc13a (unc-13 homolog A)
- unc13c (unc-13 homolog C)

Genes annotated directly: is active in, IBA (8):
sh3gl2, synj1, hip1, dnajc5, sh3gl3, sh3gl1, synj2, sh3d21

Further genes annotated to more specific terms (177):
grik1, syt1, tmem163, snca, pcdh8.2, rab3b, atp6v0c, stx1b, doc2a, LOC116410227, slc18a1.7, scgn, lman1l, adam23, sypl2, XB5962542, napb, vamp4, rab8b, clcn4, amph, rabac1, bin1, atp6ap2, grik4,
tenm2, septin5.2, slc17a8, ppfibp2, rab37, efnb1, syt5, slc18a2, tsnare1, septin5, stx2, svop, LOC101732756, kctd16, cltb, rab27a, slc6a17, syt8, slc30a3, rims2, stx1a, slc17a6, ston1, napa, adgrl1,
calb1, slc17a7, slc18a1, igsf21, syt2, otof, kctd8, nrxn1, npff, synpr, dtnbp1, flrt3, scamp5, ntf4, sncb, bdnf, drd2, grik2, trim9, ppfia3, syndig1, znf385b, picalm, clta, borcs5,
nmu, kcna2, atp6v1g3, syp, sv2b, calb2, grik3, mctp1, ppfia1, cops4, slc18a1.3, efnb3, syt12, ntm, rab12, slc18a1.4, grik5, dao, stx12, pnisr, rogdi, clcn3, lamp5, mctp2, atp6v1g2,
atp6v1b2, dnm1l, unc13b, gad1, LOC100497714, picalml, cadm3, kcnc4, slc18a1.8, snapin, cdk16, slc17a5, bsn, ppip5k1, syn3, pcdh8l, tmem230, clcn5, atp6v1g1, rab27b, cops5, ntrk2, slc6a2, rab40c, gad1.2,
sv2c, ngf, slc18a3, snap91, rab40b, atp6v0a1, pclo, ptprd, kcnc1, syn2, rims1, stx7, rph3a, pick1, sema4c, rab3d, lrfn3, phaf1, rab23, syngr4, cplx4, sypl1, LOC100497338, XB5843935, nrxn2,
ap3d1, slc9b2, syt7, syngr3, gad2, pi4k2a, pcdh8, rab8a, septin4, rims3, cdh8, rab3c, LOC100498645, rab3gap2, syt13, adcy8, XB5845204, kcnc2, slc18a1.5, ppfia2, kctd12, ppfibp1, nrxn3, rab13, sncg,
efnb2, ap2m1
